# GO0010765 positive regulation of sodium ion transport

Organism: Mus musculus
Source: miEAA, miRWalk GO mature

microRNAs (16):
- mmu-let-7b-5p
- mmu-miR-101a-3p
- mmu-miR-124-3p
- mmu-miR-149-5p
- mmu-miR-15a-5p
- mmu-miR-17-5p
- mmu-miR-223-3p
- mmu-miR-30e-5p
- mmu-miR-324-3p
- mmu-miR-340-5p
- mmu-miR-34b-5p
- mmu-miR-362-5p
- mmu-miR-451a
- mmu-miR-541-5p
- mmu-miR-709
- mmu-miR-9-5p
